# ZNF620 (zinc finger protein 620)

Organism: Homo sapiens
Source: ChEA3 tissue library, adipose
Content: genes co-expressed with the factor in samples of this tissue

Co-expressed genes (300):
ZNF556, MAS1, ABHD12B, CYSLTR1, HHLA1, RP5-1000K24.2, C4orf36, HHLA2, ZKSCAN3, LRTOMT, SFTPB, LRRK1, OPHN1, SCGB3A2, RP11-566K19.12, CFAP54, POU2AF1, SULT1B1, PACRGL, TMEM182, MROH7, MTCO1P1, ATXN3, SLC35E3, GABRP,
UTS2B, MAB21L3, MAST1, CA5A, ORC4, ACBD7, OLA1P3, FSIP2, ATP9B, RNFT2, KPNA5, AGBL4, PCDH11Y, ASTN2, PTGES3L, ITIH6, NOS1, HRG, RP11-231P20.2, REXO1L1P, AL356289.1, HERC2P8, HERC2P5, CALB1, TMEM212,
DAND5, CRX, CFAP92, AL023806.1, SPC25, SGSM1, CCDC150, SH2D3A, MYT1L, L2HGDH, RP11-624J6.2, RIMS2, HELB, SLC19A4P, TBC1D8B, ZNF519, ADAMTSL3, RHBG, ZNF716, GSG1, ADAM3A, ZNF554, NADSYN1, FRK, LRRC57,
XKR9, MIPOL1, TMEM45A, SRRM1P3, PARP15, OR7E94P, DCDC1, C12orf76, HAMP, PCDH11X, BLOC1S6, P2RX5-TAX1BP3, OR7D2, AC110926.4, ZNF793, CFAP74, RP11-153M7.3, RASEF, PCSK5, FTO, ST8SIA5, MOBP, MCF2L2, C13orf42, AL354828.1,
MUC17, CCDC125, FUT3, SLC9A4, ZNF665, IYD, OR4A14P, MORC4, BCL2L15, SLC27A5, SLCO1A2, RP11-240B13.2, UNC80, BCL2L14, HMGB1P39, FAR2P1, VSIG1, ADGRF1, GPR82, HAP1, ZNF774, FAM241A, KCNA7, IDO2, FAM228B,
GABRB2, CHRNB4, SLC26A8, PGM5P2, ANKRD36BP2, CDHR4, TERB1, TCF23, STRC, AL354828.2, CTB-134H23.3, RP11-153I24.5, CASP14, RP11-526A4.1, NEDD4, SLC13A5, CHST9, C2CD3, RP11-169L17.3, POU5F1, HTR1D, CYP2B6, STMND1, CFAP97D1, GOLGA6L7,
GNRHR2, RPAP2, TMEM116, ADAM29, AC009299.4, HYKK, AP005901.1, GOLGA6L1, CATSPERG, SULT2A1, FAM227A, STK33, NIBAN3, MTND5P32, LINC02898, SLC44A3-AS1, RP1L1, ADGRG4, KIAA1328, SLC28A2, CEACAM22P, SLC5A5, RPS6P20, UGT3A1, IGHVII-30-43,
AGBL1, LPAL2, WDPCP, KIF6, SLC6A20, NCMAP, E2F3P2, PRR23B, ZC3H11D, IZUMO2, CYB5R5, WFDC1, MTND5P35, DPYSL5, SPIRE2, FAM47E, PDE4C, ODF2L, RP11-331G2.6, RSPH10B2, TMEM52B, ELOCP33, NOS2P3, PRR27, SCN2B,
MDS2, PRR19, CYP8B1, MTND5P19, PTCHD1, GABRQ, C2orf81, ZNF713, RP11-1217F2.9, KLF2P4, HYDIN, NPAP1, PEX26, FAM221B, MS4A18, TNFRSF9, UPB1, AC012513.4, MAP3K15, TMPRSS11BNL, KLHL33, AC092933.4, MORN3, AC111200.2, KCNJ6,
TSPAN10, GNG4, ANKRD62, ERVW-2, PLEKHD1, SFT2D2, CACNG8, LMX1B, SLC2A11, KIR3DL3, MTCYBP13, CLNK, SPATA31A7, HOPX, RPL39L, PCDHA9, PLEKHS1, MTND5P1, MPIG6B, KIR3DL2, RP11-432M8.5, MUCL3, HYPK, SVOP, ZC3H12D,
CTD-2521M24.4, MUC7, GABRB3, CYP2B7P, CDC20B, TBC1D32, COX6B2, RP11-455G16.1, HTN3, CCDC27, CTD-2311M21.2, LDHBP1, DSG3, RPS6KA5, NSRP1, GFI1B, ANKLE1, SSX4, SSX4B, DUOX2, GPX5, MTCYBP20, GABPB2, KIR3DX1, FIRRM,
GYG2P1, MED15P9, MTCO1P25, MTND5P12, RP11-382D8.5, PRR30, GOSR1, CYP3A5, NR1I3, RP11-208P4.1, KCNK10, RP4-701O16.5, AP1S3, ZFP42, ATP10B, INTU, FUT2, ARMC10, ZNF365, KYNU, STAC2, ORC6, SKINT1L, REL, PDE6A
